aniline
Homo sapiens, Harmonizome dataset CTD Gene-Chemical Interactions

A primary arylamine in which an amino functional group is substituted for one of the benzene hydrogens. (Chemical Entities of Biological Interest Ontology, CHEBI_17296)

Link: http://ctdbase.org/detail.go?type=chem&acc=C023650
Set type: chemical
Association: gene-chemical associations by manual literature curation
Measurement: association by literature curation

Genes (67):
- ACADL (acyl-CoA dehydrogenase long chain)
- ACTR3 (actin related protein 3)
- ALB (albumin)
- ALDH2 (aldehyde dehydrogenase 2 family member)
- AMOT (angiomotin)
- ANXA1 (annexin A1)
- ANXA3 (annexin A3)
- APEX1 (apurinic/apyrimidinic endodeoxyribonuclease 1)
- ATIC (5-aminoimidazole-4-carboxamide ribonucleotide formyltransferase/IMP cyclohydrolase)
- ATP5F1B (ATP synthase F1 subunit beta)
- CCND1 (cyclin D1)
- CCND2 (cyclin D2)
- CCND3 (cyclin D3)
- CCNE1 (cyclin E1)
- CCT8 (chaperonin containing TCP1 subunit 8)
- CDK2 (cyclin dependent kinase 2)
- CDK4 (cyclin dependent kinase 4)
- CDK6 (cyclin dependent kinase 6)
- CHUK (component of inhibitor of nuclear factor kappa B kinase complex)
- CNP (2',3'-cyclic nucleotide 3' phosphodiesterase)
- CYP19A1 (cytochrome P450 family 19 subfamily A member 1)
- CYP1A1 (cytochrome P450 family 1 subfamily A member 1)
- CYP1A2 (cytochrome P450 family 1 subfamily A member 2)
- CYP1B1 (cytochrome P450 family 1 subfamily B member 1)
- CYP2B6 (cytochrome P450 family 2 subfamily B member 6)
- CYP2D6 (cytochrome P450 family 2 subfamily D member 6 (gene/pseudogene))
- CYP2E1 (cytochrome P450 family 2 subfamily E member 1)
- CYP3A4 (cytochrome P450 family 3 subfamily A member 4)
- EEF2 (eukaryotic translation elongation factor 2)
- ENO1 (enolase 1)
- EZR (ezrin)
- FGB (fibrinogen beta chain)
- FOS (Fos proto-oncogene, AP-1 transcription factor subunit)
- GLUD1 (glutamate dehydrogenase 1)
- GOT2 (glutamic-oxaloacetic transaminase 2)
- HSPA5 (heat shock protein family A (Hsp70) member 5)
- IDH1 (isocitrate dehydrogenase (NADP(+)) 1)
- IKBKB (inhibitor of nuclear factor kappa B kinase subunit beta)
- IL1A (interleukin 1 alpha)
- IL6 (interleukin 6)
- JUN (Jun proto-oncogene, AP-1 transcription factor subunit)
- KLK1 (kallikrein 1)
- LCP1 (lymphocyte cytosolic protein 1)
- MAPK1 (mitogen-activated protein kinase 1)
- MAPK14 (mitogen-activated protein kinase 14)
- MAPK3 (mitogen-activated protein kinase 3)
- MAPK8 (mitogen-activated protein kinase 8)
- MAPK9 (mitogen-activated protein kinase 9)
- MCM2 (minichromosome maintenance complex component 2)
- MKI67 (marker of proliferation Ki-67)
- MPO (myeloperoxidase)
- MSN (moesin)
- NAT2 (N-acetyltransferase 2)
- NEIL1 (nei like DNA glycosylase 1)
- NEIL2 (nei like DNA glycosylase 2)
- NFKBIA (NFKB inhibitor alpha)
- NFKBIB (NFKB inhibitor beta)
- NOS2 (nitric oxide synthase 2)
- NTHL1 (nth like DNA glycosylase 1)
- PCNA (proliferating cell nuclear antigen)
- RB1 (RB transcriptional corepressor 1)
- RELA (RELA proto-oncogene, NF-kB subunit)
- SELENBP1 (selenium binding protein 1)
- SPEG (striated muscle enriched protein kinase)
- TF (transferrin)
- TNF (tumor necrosis factor)
- VCL (vinculin)
